Organism: Mus musculus
Source: Enrichr library MGI Mammalian Phenotype 2017
Set type: genes associated with a phenotype

Genes (84):
- Adam10 (a disintegrin and metallopeptidase domain 10)
- Afdn (afadin, adherens junction formation factor)
- Aldh1a2 (aldehyde dehydrogenase family 1, subfamily A2)
- Aph1a (aph1 homolog A, gamma secretase subunit)
- Cdh5 (cadherin 5)
- Cfl1 (cofilin 1, non-muscle)
- Chmp5 (charged multivesicular body protein 5)
- Crb2 (crumbs family member 2)
- Cyp26a1 (cytochrome P450, family 26, subfamily a, polypeptide 1)
- Dact1 (dishevelled-binding antagonist of beta-catenin 1)
- Ddx11 (DEAD/H box helicase 11)
- Disp1 (dispatched RND transporter family member 1)
- Dll1 (delta like canonical Notch ligand 1)
- Dll3 (delta like canonical Notch ligand 3)
- Dmrt2 (doublesex and mab-3 related transcription factor 2)
- Dph1 (diphthamide biosynthesis 1)
- Dvl2 (dishevelled segment polarity protein 2)
- Dzip1 (DAZ interacting protein 1)
- Efnb2 (ephrin B2)
- Enpp2 (ectonucleotide pyrophosphatase/phosphodiesterase 2)
- Epb41l5 (erythrocyte membrane protein band 4.1 like 5)
- F5 (coagulation factor V)
- Fbxw7 (F-box and WD-40 domain protein 7)
- Fgf3 (fibroblast growth factor 3)
- Fgf8 (fibroblast growth factor 8)
- Fgfr1 (fibroblast growth factor receptor 1)
- Foxa2 (forkhead box A2)
- Foxf1 (forkhead box F1)
- Foxo1 (forkhead box O1)
- G6pdx (glucose-6-phosphate dehydrogenase X-linked)
- Hand1 (heart and neural crest derivatives expressed 1)
- Hes7 (hes family bHLH transcription factor 7)
- Hgs (HGF-regulated tyrosine kinase substrate)
- Hif1a (hypoxia inducible factor 1, alpha subunit)
- Hus1 (HUS1 checkpoint clamp component)
- Ift140 (intraflagellar transport 140)
- Kat7 (K(lysine) acetyltransferase 7)
- Kdm2b (lysine (K)-specific demethylase 2B)
- Kif3a (kinesin family member 3A)
- Kmt2b (lysine (K)-specific methyltransferase 2B)
- Lemd2 (LEM domain containing 2)
- Lfng (LFNG O-fucosylpeptide 3-beta-N-acetylglucosaminyltransferase)
- Lrp6 (low density lipoprotein receptor-related protein 6)
- Mesp2 (mesoderm posterior 2)
- Mixl1 (Mix paired-like homeobox)
- Myf5 (myogenic factor 5)
- Myf6 (myogenic factor 6)
- Nckap1 (NCK-associated protein 1)
- Ncstn (nicastrin)
- Nkx2-5 (NK2 homeobox 5)
- Nog (noggin)
- Notch1 (notch 1)
- Noto (notochord homeobox)
- Nup133 (nucleoporin 133)
- Otx2 (orthodenticle homeobox 2)
- Pax3 (paired box 3)
- Pik3ca (phosphatidylinositol-4,5-bisphosphate 3-kinase catalytic subunit alpha)
- Pofut1 (protein O-fucosyltransferase 1)
- Pten (phosphatase and tensin homolog)
- Ptpn12 (protein tyrosine phosphatase, non-receptor type 12)
- Raf1 (Raf1 proto-oncogene, serine/threonine kinase)
- Rere (arginine glutamic acid dipeptide (RE) repeats)
- Rest (RE1-silencing transcription factor)
- Ror2 (receptor tyrosine kinase-like orphan receptor 2)
- Rttn (rotatin)
- Sema3e (sema domain, immunoglobulin domain (Ig), short basic domain, secreted, (semaphorin) 3E)
- Serpinh1 (serine (or cysteine) peptidase inhibitor, clade H, member 1)
- Ssbp3 (single-stranded DNA binding protein 3)
- Stk11 (serine/threonine kinase 11)
- Strap (serine/threonine kinase receptor associated protein)
- Sufu (SUFU negative regulator of hedgehog signaling)
- Supt20 (SPT20 SAGA complex component)
- T (brachyury, T-box transcription factor T)
- Tbx6 (T-box 6)
- Tfam (transcription factor A, mitochondrial)
- THUMPD3-AS1
- Ttn (titin)
- Vangl2 (VANGL planar cell polarity 2)
- Wasf2 (WASP family, member 2)
- Wdr19 (WD repeat domain 19)
- Wnt3a (WNT family member 3A)
- Zeb2 (zinc finger E-box binding homeobox 2)
- Zfp568 (zinc finger protein 568)
- Zic3 (zinc finger protein of the cerebellum 3)

Gene list: MP:0001688 abnormal somite development
